# muscle attachment

Organism: Xenopus tropicalis
Source: Gene Ontology annotations
Aspect: biological process
Evidence codes: IBA biological aspect of ancestor

The developmental process in which a skeletal muscle attaches to its target (such as bone or body wall).

Genes annotated directly (1):
- dag1 (dystroglycan 1): involved in, IBA

Identifier: GO:0016203
Parent terms: is a multicellular organismal process; part of skeletal muscle organ development
